# [pyruvate dehydrogenase (lipoamide)] phosphatase activity (GO:0004741)

Organism: Mus musculus
Source: miEAA, GO Annotations indirect mature

microRNAs (9):
mmu-miR-106a-5p, mmu-miR-106b-5p, mmu-miR-17-5p, mmu-miR-20a-5p, mmu-miR-20b-5p, mmu-miR-290a-3p, mmu-miR-292a-3p, mmu-miR-467a-5p, mmu-miR-93-5p
